Organism: Rattus norvegicus
Source: Gene Ontology annotations
Aspect: cellular component
Evidence codes: ISO sequence orthology

Genes annotated directly (2):
- Ran (RAN, member RAS oncogene family): part of, ISO
- Xpo5 (exportin 5): part of, ISO

GO term: RNA nuclear export complex
A complex which usually consists of three components, e.g. in Xenopus and yeast, the export receptor CRM1 (also known as exportin 1), the Ran protein and any RNA with a nuclear export sequence (NES). The complex acts to export RNA molecules with a NES from the nucleus through a nuclear pore.
Identifier: GO:0042565
Parent terms: is a nucleocytoplasmic transport complex
